DIDANOSINE
Homo sapiens, Harmonizome dataset DGIdb Drug Targets 2026

A purine 2',3'-dideoxyribonucleoside that is inosine in which the hydroxy groups at both the 2' and the 3' positions on the sugar moiety have been replaced by hydrogen. (Chemical Entities of Biological Interest Ontology, CHEBI_490877)

Link: https://dgidb.org/results?searchType=drug&searchTerms=DIDANOSINE
Set type: drug
Association: protein-drug associations by data aggregation and curation
Measurement: association by data aggregation

Genes (13):
- NT5C2 (5'-nucleotidase, cytosolic II)
- ADK (adenosine kinase)
- TNFRSF1B (TNF receptor superfamily member 1B)
- XDH (xanthine dehydrogenase)
- IL2RA (interleukin 2 receptor subunit alpha)
- TNF (tumor necrosis factor)
- BDNF (brain derived neurotrophic factor)
- CYP2C9 (cytochrome P450 family 2 subfamily C member 9)
- CYP2C19 (cytochrome P450 family 2 subfamily C member 19)
- CYP1A2 (cytochrome P450 family 1 subfamily A member 2)
- CYP2D6 (cytochrome P450 family 2 subfamily D member 6 (gene/pseudogene))
- CYP3A4 (cytochrome P450 family 3 subfamily A member 4)
- AR (androgen receptor)
